granulocyte chemotaxis (GO:0071621)
Homo sapiens, miEAA, GO Annotations indirect mature

microRNAs (9):
hsa-miR-196a-5p, hsa-miR-20a-5p, hsa-miR-221-3p, hsa-miR-223-3p, hsa-miR-24-3p, hsa-miR-26b-5p, hsa-miR-30a-5p, hsa-miR-335-5p, hsa-miR-98-5p
